# ZFYVE27

Organism: Homo sapiens
Source: Enrichr library BioPlex 2017
Set type: proteins that physically interact with the named protein or belong to its complex
Resource: http://bioplex.hms.harvard.edu/

Genes (20):
- ACP2 (acid phosphatase 2, lysosomal)
- APOB (apolipoprotein B)
- ATP5F1A (ATP synthase F1 subunit alpha)
- ATP5F1B (ATP synthase F1 subunit beta)
- ATP5F1C (ATP synthase F1 subunit gamma)
- ATP5PB (ATP synthase peripheral stalk-membrane subunit b)
- ATP5PD (ATP synthase peripheral stalk subunit d)
- ENTR1 (endosome associated trafficking regulator 1)
- GOLGA5 (golgin A5)
- MOSPD2 (motile sperm domain containing 2)
- MT-ATP8 (mitochondrially encoded ATP synthase 8)
- PLXDC2 (plexin domain containing 2)
- PSMD11 (proteasome 26S subunit, non-ATPase 11)
- RAB2A (RAB2A, member RAS oncogene family)
- SLC19A2 (solute carrier family 19 member 2)
- SLC7A2 (solute carrier family 7 member 2)
- SYNGR2 (synaptogyrin 2)
- TMEM184B (transmembrane protein 184B)
- VAPA (VAMP associated protein A)
- ZFAND2B (zinc finger AN1-type containing 2B)
